# peptidyl-lysine modification

Organism: Homo sapiens
Source: miEAA, miRPathDB GO Biological process mature

microRNAs (31):
- hsa-miR-1180-3p
- hsa-miR-125b-5p
- hsa-miR-138-5p
- hsa-miR-145-5p
- hsa-miR-155-5p
- hsa-miR-15b-5p
- hsa-miR-17-5p
- hsa-miR-186-5p
- hsa-miR-193b-3p
- hsa-miR-21-5p
- hsa-miR-214-3p
- hsa-miR-218-5p
- hsa-miR-26a-5p
- hsa-miR-27a-3p
- hsa-miR-29a-3p
- hsa-miR-29b-3p
- hsa-miR-30c-5p
- hsa-miR-30e-5p
- hsa-miR-3154
- hsa-miR-331-3p
- hsa-miR-342-5p
- hsa-miR-34a-3p
- hsa-miR-34a-5p
- hsa-miR-376c-3p
- hsa-miR-484
- hsa-miR-574-3p
- hsa-miR-615-3p
- hsa-miR-6782-5p
- hsa-miR-6789-5p
- hsa-miR-708-5p
- hsa-miR-9-5p
